# rhizomelic chondrodysplasia punctata type 3

Organism: Drosophila melanogaster
Source: Alliance of Genome Resources disease annotations
Evidence codes: IEA electronic annotation

A rhizomelic chondrodysplasia punctata that has material basis in autosomal recessive inheritance of homozygous or compound heterozygous mutation in the AGPS gene on chromosome 2q31.2.

Associated genes (1):
- Agps (Alkylglycerone phosphate synthase): implicated via orthology, IEA based on AGPS (Hsa), Agps (Mmu)

Identifier: DOID:0110853
Synonyms: AGPS deficiency; AGPS-RELATED CONDITION; alkyldihydroxyacetonephosphate synthase deficiency; alkylglycerone-phosphate synthase deficiency; RCDP3
Parent terms: is a rhizomelic chondrodysplasia punctata
